Transcription factor: CREB3 (cAMP responsive element binding protein 3)
Species: Homo sapiens
Database: ChEA3 tissue library, colon
Content: genes co-expressed with the factor in samples of this tissue

Co-expressed genes (300):
LAMTOR2, LENG1, UBE2F, TFPT, WASHC3, MRPL53, RNF25, NDUFV2, FIS1, SNX17, ZNRD2, NOP10, COPS6, UROD, BUD31, SGF29, MRPL55, JOSD2, MAGOH, RAD23A, C1orf50, DCPS, SPAG7, TMEM258, SUGP1,
NTHL1, TIMM13, SLC10A3, ST6GALNAC4, COX7A1, PHOSPHO2, CCDC167, CBY1, CAPZB, BLVRB, TMEM60, HTRA2, STYXL1, GTF3C6, PLEKHA4, TRPT1, CMC4, FHL3, RP11-977G19.10, BLVRA, DYRK4, LNP1, SNX8, NELFE, COX6B1,
SLC22A17, C1orf122, COX14, RNASEH2C, TCEAL9, FLYWCH2, TRIP10, XRCC1, IAH1, HCFC1R1, MTIF3, RAB4B-EGLN2, COPS7A, PPP1R7, PMVK, ZNF576, PTS, CD63, DPM2, DAD1, MRPL52, HIKESHI, MIEN1, STX8, BAD,
COPS9, PSMD10, URM1, COPE, SPA17, ATOX1, TRADD, LYPLA2, BRMS1, SIL1, TXNDC17, ISOC2, DDRGK1, UBL4A, TRAV8-2, LMAN2L, STOML2, RP5-874C20.8, PMF1-BGLAP, POGLUT2, MRPS11, C12orf57, ATP5MJ, TOR2A, TARBP2,
PBDC1, SBDSP1, PSMD8, ANAPC15, STUB1, PEX14, CDPF1, CCR10, RBX1, GUK1, TPRKB, AIFM2, ZFPL1, SRPRB, NOL7, YIPF2, RFXANK, MRPS15, RBM42, DOLPP1, C10orf95, NIF3L1, MPV17L2, NSMCE1, TRIP4,
BOLA3, SLC61A1, FAM229B, AD000671.6, COMMD7, RUSC1, BLOC1S4, PRMT2, POLR2I, BCL7B, NDUFS5, BIN3, HAUS7, PAM16, UQCC3, SPATA2L, DDX49, RP11-196G11.1, REEP4, PHPT1, OSGIN1, ADRM1, MAT2B, IFT43, BFAR,
ETFRF1, B3GAT3, ZDHHC12, ZDHHC1, PEX16, KRABD1, TBC1D10A, PIN1, MRPL12, C1orf54, ZNF691, BABAM1, SNAPC2, YIPF5, BTD, WDR83OS, SERPINH1, DTNBP1, PKIG, ZSCAN16, POP4, MPV17, UQCC5, CCDC159, BACC1,
ATP6V0D1, KGD4, CCDC61, NDUFA3, CENPM, CHMP6, RP11-79P5.10, OTUB1, TIMM10, RBIS, PIGF, TMEM255A, GMPPA, FKBP2, FMC1, CYB5D2, NAA38, H2AJ, TIMM8A, TTC33, SF3B5, ZNF771, ZFPM1, NDUFA8, NUBP1,
ZDHHC16, BRK1, CETN3, RAB2A, ANG, HDDC2, TIMM8B, RIN1, PCTP, STK16, AC006486.9, SLC29A3, TRAPPC1, MIF, CTC-487M23.8, TMEM176B, STX5, SH3BGRL3, CRIP2, C14orf119, RNF5, AUP1, ATP6AP1, CISD1, DNAJB2,
TRMT2A, CTD-2616J11.11, C19orf53, PSMB6, MRPL24, UQCR11, UBALD1, DCAKD, MRPL17, RAB11B, RAB32, TMEM187, RPP25L, PRSS3, DHRS4, TMEM217, IFT27, MARCHF3, FAM13C, TRAPPC2L, PLOD3, DBNDD2, NDUFB4, PIAS3, GARIN5A,
DNAJC17, SLC2A8, PTN, TMEM143, PMS2P1, NDUFA12, MICOS13, TMEM175, VAMP5, MTCL3, TSPO, SLN, PNLIPRP3, PPP1R14A, PRCC, NDUFB6, ZFYVE21, MCTS1, DMAC1, APBA3, RIT1, LACTB, IL15RA, EXOSC5, PRXL2B,
NUDT2, LXN, MOSPD3, INO80B, PEX11B, ALKBH3, SNURF, RPS16, SLC25A3, SPMIP6, COA4, SFTPD, EMC4, NDUFB11, RP11-40G16.1, CLPTM1, PET100, GORASP2, PIP4K2C, MPL, RP11-497J7.2, RP11-169K16.8, PDCL3, S100A13, MRPL43
